16391795-Table4
Homo sapiens, Harmonizome dataset GeneSigDB Published Gene Signatures

Study: PMID:16391795
Link: http://genesigdb.org/genesigdb/signaturedetail.jsp?signatureId=16391795-Table4
Set type: PubMedID
Association: gene-PubMedID associations by PubMedID of publication reporting gene signature
Measurement: association by data aggregation

Genes (17):
- AP1M2 (adaptor related protein complex 1 subunit mu 2)
- APBB2 (amyloid beta precursor protein binding family B member 2)
- CCT6B (chaperonin containing TCP1 subunit 6B)
- CDK14 (cyclin dependent kinase 14)
- CDK5RAP3 (CDK5 regulatory subunit associated protein 3)
- CLCN3 (Cl-/H+ antiporter 3)
- EDDM3B (epididymal protein 3B)
- JUNB (JunB proto-oncogene, AP-1 transcription factor subunit)
- KLK11 (kallikrein related peptidase 11)
- NFIX (nuclear factor I X)
- NOS1AP (nitric oxide synthase 1 adaptor protein)
- PPM1G (protein phosphatase, Mg2+/Mn2+ dependent 1G)
- RGS3 (regulator of G protein signaling 3)
- SLC9A7 (solute carrier family 9 member A7)
- THY1 (Thy-1 cell surface antigen)
- UMPS (uridine monophosphate synthetase)
- ZFR (zinc finger RNA binding protein)
